deoxyribose-phosphate aldolase activity
Xenopus laevis, Gene Ontology annotations

Catalysis of the reaction: 2-deoxy-D-ribose 5-phosphate = D-glyceraldehyde 3-phosphate + acetaldehyde.

Identifier: GO:0004139
Parent terms: is a aldehyde-lyase activity
Aspect: molecular function
Evidence codes: IEA electronic annotation

Genes annotated directly (1):
- dera.S (deoxyribose-phosphate aldolase (putative) S homeolog): enables, IEA
